# GO0015464 acetylcholine receptor activity

Organism: Mus musculus
Source: miEAA, miRWalk GO mature

microRNAs (2):
mmu-miR-324-3p, mmu-miR-7b-5p
